GO0071468 cellular response to acidity
Homo sapiens, miEAA, miRWalk GO mature

microRNAs (6):
hsa-miR-16-5p hsa-miR-335-5p hsa-miR-331-3p hsa-miR-124-3p hsa-miR-106b-5p hsa-miR-122-5p
